Organism: Mus musculus
Source: DIANA-TarBase v9

Targets supported by HITS-CLIP (9):
- Rab7 (RAB7, member RAS oncogene family)
- Lcp1 (lymphocyte cytosolic protein 1)
- Maf (MAF bZIP transcription factor)
- Gatad2b (GATA zinc finger domain containing 2B)
- Fndc3b (fibronectin type III domain containing 3B)
- Smarca2 (SWI/SNF related BAF chromatin remodeling complex subunit ATPase 2)
- Pgrmc1 (progesterone receptor membrane component 1)
- Rnf44 (ring finger protein 44)
- Zmiz1 (zinc finger, MIZ-type containing 1)

microRNA: mmu-miR-1187
